ZNF707 (zinc finger protein 707)
Homo sapiens, ChEA3 tissue library, lung

Content: genes co-expressed with the factor in samples of this tissue

Co-expressed genes (300):
C20orf204, ZNF76, LRP5L, RPS7P3, BCRP8, OR8G3, GCM2, PYDC1, KCNN2, EIF4A3P1, RP11-754I20.3, TRGVB, WNT10A, RP11-23A22.1, CNN2P11, RPS24P18, RP11-427G18.1, RP11-359P18.7, ATG3P1, AL133244.1, OR8D1, CYCSP4, RP11-177B4.1, RP11-690G19.4, ZNF736P11Y,
RCN1P1, STARD6, RP11-760D2.13, RP4-655L22.4, TXNP2, PHKBP1, OR51V1, CTB-33G10.1, C20orf144, H3-4, RP11-307O1.1, CH17-39B16.2, RP11-22C11.1, FAM178B, DGKE, ZNF157, RPL12P6, CCDC142, RP11-108N13.1, AC090154.1, CTD-2282P23.1, ZNF496, RP11-60C6.6, AC008759.1, IL17B,
HNRNPA1P8, NOP56P1, OR6Q1, MPHOSPH9, B3GALT1, RP11-154D3.1, SPDYE1, CDH12, ABCC10, RPS3AP49, CHEK2, PRR5, RP11-289I10.2, FRG2KP, AFG3L1P, RPL9P7, RPL21P122, SPDYE18, AC136289.1, RP11-141C7.5, SLCO6A1, YWHAEP7, RP11-474L23.3, AC010287.1, WNT9B,
MTCO3P39, RP11-12M9.3, OR2AG2, SLC12A3, RP11-339B9.1, FRMD1, FAM106A, COX7A2P2, POTEM, TRIM7, RP11-1042B17.1, CICP24, SLC25A21, GSTO3P, AC004824.1, AC004824.2, RPS27AP1, CLUL1, UNC93B5, RPL9P18, NDE1P2, RP13-580B18.1, SMURF1, SPDYE15, OR1AB1P,
KCNJ14, ENDOV, TONSL, OTC, AMDHD2, CIROZ, ADAM5, RIGI, VPS9D1, RPL27AP, MTFP1, XXBAC-BCX105G6.12, MTND4P30, COPS6, TMPRSS7, AC073465.3, ZNF696, CTD-2547L16.3, RP11-651P23.2, FYRD1, THPO, AC023491.2, PGAM1P5, SURF6, CTD-3214H19.4,
SDHAF4, AL596220.1, TMEM160, CTD-2267D19.4, CPSF4, ZCCHC8, KPTN, CRK, RSBN1L, PNPLA5, RP11-164N20.2, PRR19, TFR2, FLAD1, CCNT1, CPB1, OSER1, ZYG11A, CTD-2521M24.13, BCAS2, BCL2L2-PABPN1, AC074019.2, PTRH1, EIF5AP4, PUS1,
RP11-534L20.4, LURAP1, PECR, RP11-551L14.4, C2CD2, NLRP12, AL365202.1, UBE2I, CCDC157, LPCAT4, TPRXL, SPAG4, MYO19, HECW1, DOC2A, BRD7P2, PLEKHD1, NDST3, RP11-1016B18.1, RRP1, LPAL2, ADCK5, SPATA33, MROH8, ABCB8,
LRMDA, NPLOC4, PNKP, MTRNR2L2, ACER1, RPL7AP11, MIER2, DIRAS2, RHBDF2, PNLIPRP1, ZNF341, PARPBP, TBC1D31, AC016708.2, PYGM, CDH18, RPS2P48, CNOT10, NEU3, KCNA7, IQCC, SLC51A, EIF3EP2, CLASRP, RPS10P16,
SPDYE2, AL354828.2, PPIAP32, ZNF345, AC009120.8, CRIPTO3, RP11-347J14.4, SUPT20HL1, ZNF716, IL10, ABHD1, RHOT2, CTD-2290C23.1, MSH5, CLN6, ARHGEF39, RPL23AP87, TUBB8P6, HSF1, POU2F1, BNIP3P28, NDOR1, PYCR3, CTC-575D19.1, CTD-2542C24.2,
SYMPK, ETF1P2, DCAF15, POM121L7P, FBXL6, CHTF18, BEAN1, ZFTRAF1, MTCO2P22, HGS, MZT2A, CCDC137, MYCBPAP, TRIM51BP, RP11-85G20.2, ATP13A1, DBF4B, C2orf80, KLHDC4, RPS6KB2, GARIN5A, RRP7A, TEDC1, KRT18P59, SLC7A5P1,
KLC3, CRACR2A, EMC9, AC013474.4, RP3-499B10.3, WDR62, ACAD10, NEURL1, TMEM134, KHDC4, ZNF674, AGMAT, FAM9C, SFXN5, KLKP1, RP1-182O16.1, CFAP107, MRLN, TAF15, POU5F1B, RPS17P2, RNF41, COPS8P2, RAD54L, DEUP1,
SPC24, RP11-793H13.10, XRCC3, MAP3K14, CDK10, ASPSCR1, ZNF169, AL353662.1, SIRT7, DDX10, RP11-36C20.1, CENPM, DZANK1, RP11-231P20.2, FASTKD4, E4F1, CGAS, FBXW8, ETNPPL, CPNE1, ATAD3B, ZNF584, RDH13, PLA2G4B, SIGLEC8
